# dystonia 9

Organism: Rattus norvegicus
Source: Alliance of Genome Resources disease annotations
Evidence codes: IEA electronic annotation

A dystonia that is characterized by paroxysmal choreoathetosis and progressive spastic paraplegia, with episodes often precipitated by alcohol, fatigue, or emotional stress, and that has material basis in autosomal dominant inheritance of heterozygous mutation in the solute carrier family 2 member 1 (SLC2A1) gene on chromosome 1p34.

Associated genes (1):
- Slc2a1 (solute carrier family 2 member 1): implicated via orthology, IEA based on SLC2A1 (Hsa)

Identifier: DOID:0090044
Synonyms: DYT9; episodic choreoathetosis/spasticity; kinesigenic choreoathetosis with episodic ataxia and spasticity; paroxysmal choreoathetosis with episodic ataxia; paroxysmal choreoathetosis with spasticity
Parent terms: is a autosomal dominant disease; is a glucose transporter type 1 deficiency syndrome; is a dystonia; is a Muscle Spasticity
